articulation disorder
Rattus norvegicus, Alliance of Genome Resources disease annotations

A speech disorder that involves mispronouncing speech sounds by omitting, distorting, substituting, or adding sounds which can make speech difficult to understand.

Identifier: DOID:4186
Synonyms: articulation disorders; articulation impairment; developmental articulation disorder; developmental articulation disorders; disarticulation disorder; disarticulation disorders
Parent terms: is a speech disorder
Child terms with annotated genes: stuttering (1); Dysarthria (1)
Evidence codes: IEA electronic annotation

Associated genes (3):
- Foxp2 (forkhead box P2): implicated via orthology, IEA based on FOXP2 (Hsa)
- Cntnap2 (contactin associated protein 2): implicated via orthology, IEA based on CNTNAP2 (Hsa)
- F5 (coagulation factor V): implicated via orthology, IEA based on F5 (Hsa)

Further genes annotated to more specific terms (2):
- Ap4e1 (adaptor related protein complex 4 subunit epsilon 1)
- Polg (DNA polymerase gamma, catalytic subunit)
